Organism: Homo sapiens
Source: miEAA, NPInter precursor

microRNAs (1):
- hsa-mir-99b

microRNA set: HIST1H1C
